Relations of Homo sapiens EPB41L1 in MSigDB transcription factor motif sets, through Pathway Commons

EPB41L1 has its expression controlled by ETS2; JUN; MAZ; NFE2L2; TP53; ZEB1.